bupranolol pharmacodynamics pathway
Rattus norvegicus, Rat Genome Database Pathway Ontology annotations

The pathway of buopranolol-target interaction and of the biochemical or physiological responses to drug. The drug is non-selective blocker of adrenergic receptor beta. Genetic variations can cause differences in the response of the organism to the drug.

Identifier: PW:0002136
Parent terms: is a bupranolol drug pathway
Evidence codes: ISO sequence orthology

Genes annotated directly: ISO from SMPDB (59):
Abcc8, Abcc9, Adrb1, Agtr1a, Atp1a1, Atp1a2, Atp1a3, Atp1a4, Atp1b1, Atp1b2, Atp1b3, Atp1b4, Atp2a2, Cacna1c, Cacna1g, Cacna1h, Cacna2d2, Cacnb1, Calm1, Chrm2, Dlg1, Fxyd2, Hcn4, Itpr1, Kcna5,
Kcnd3, Kcne1, Kcne2, Kcnh2, Kcnip2, Kcnj11, Kcnj2, Kcnj3, Kcnj4, Kcnj5, Kcnj8, Kcnk1, Kcnq1, Mylk, Plcb1, Pln, Prkaca, Prkar1a, Ryr2, Scn5a, Slc8a1, Snta1, Sntb1, Sntb2, Tnnc1,
Tnnc2, Tnni1, Tnni2, Tnni3, Tnnt1, Tnnt2, Tnnt3, Tpm1, Tpm2
